Organism: Homo sapiens
Source: DisGeNET, all sources
Class: Congenital Abnormality

Score 0.1 to 0.3 (1):
- FOXG1 (forkhead box G1)

Score below 0.1, mostly text-mined (7):
- AR (androgen receptor)
- CYP1A1 (cytochrome P450 family 1 subfamily A member 1)
- CYP1B1 (cytochrome P450 family 1 subfamily B member 1)
- CYP27B1 (cytochrome P450 family 27 subfamily B member 1)
- PIP (prolactin induced protein)
- SRD5A2 (steroid 5 alpha-reductase 2)
- VIP (vasoactive intestinal peptide)

Disease: Congenital phimosis
UMLS: C0345326
